# A-769662

Organism: Homo sapiens
Source: Probes & Drugs

Targets (8):
- KCNK9 (potassium two pore domain channel subfamily K member 9): inhibitor
- PRKAA1 (protein kinase AMP-activated catalytic subunit alpha 1): biochemical pActivity 6.94
- PRKAA2 (protein kinase AMP-activated catalytic subunit alpha 2): biochemical pActivity 6.17
- PRKAB1 (protein kinase AMP-activated non-catalytic subunit beta 1): biochemical pActivity 6.17
- PRKAB2 (protein kinase AMP-activated non-catalytic subunit beta 2): biochemical pActivity 6.17
- PRKAG1 (protein kinase AMP-activated non-catalytic subunit gamma 1): biochemical pActivity 6.17
- PRKAG2 (protein kinase AMP-activated non-catalytic subunit gamma 2): biochemical pActivity 6.17
- PRKAG3 (protein kinase AMP-activated non-catalytic subunit gamma 3): biochemical pActivity 6.17
